PMC7117665-ppat.1008407.s008.xlsx-Down-regulated-GENE NAME
Homo sapiens, Enrichr library Rummagene signatures

Study: PMC7117665
Set type: gene sets mined from supplementary tables of open-access papers
Resource: https://rummagene.com/

Labelled down (619):
A1CF, AADAC, ABCA8, ABCC6, ABCC8, ABHD1, ABLIM1, ABLIM3, ABTB1, ACAD10, ACBD4, ACOT13, ACSL5, ACSM3, ACSS1, ACTG2, ACY1, ADAM12, ADAMTS9, ADAMTSL5, ADGRL3, ADHFE1, ADPRHL1, AGPAT4, AGR3,
AIFM3, AK7, AK8, ALDH3B1, ALPK1, AMDHD2, AMIGO1, ANKRA2, ANKRD23, ANKRD29, ANTXR1, ANXA13, ANXA3, AOX1, APBB1IP, APOBEC3B, APOBEC3D, APOBEC3F, APOBEC3G, APOBEC3H, APOLD1, ARHGAP22, ARHGEF39, ARID5B, ARMH1,
ARRB1, AS3MT, ASIC3, ASRGL1, ATG16L2, ATM, ATP2A1, ATP6V1E2, ATP8A1, AUH, B3GALT5, B3GALT6, B3GNT9, BBS1, BCAS1, BDKRB1, BMP6, BTBD19, BTBD8, C5AR1, C6, CA9, CAB39L, CABCOCO1, CACNA1D,
CADM2, CALCOCO1, CALCRL, CATSPER1, CATSPER3, CCDC125, CCDC142, CCDC146, CCDC169-SOHLH2, CCDC18, CCDC183, CCDC191, CCDC40, CCDC78, CCDC87, CCDC9B, CCNB3, CCSER1, CD22, CD36, CD55, CDK14, CDNF, CDRT4, CEACAM1,
CEACAM19, CEACAM21, CEACAM5, CEACAM6, CEACAM7, CENATAC, CFAP263, CFAP300, CFAP44, CFAP53, CHRNB4, CLDN15, CLEC11A, CLHC1, CLIP3, CLMP, CLRN3, CLVS1, CNIH3, CNPY4, CNTD1, COL16A1, COL1A1, COL6A2, COL6A3,
CPLX1, CPNE4, CPS1, CPT1B, CPT1C, CREB3L1, CREB3L4, CRPPA, CSTF3, CXCL1, CXCL2, CXCL3, CXCL5, CXCL6, DCDC2, DENND5B, DKK1, DLL4, DNAAF19, DNAI4, DNAJC28, DNAJC30, DNASE1L1, DNHD1, DOC2A,
DOCK8, DPH5, DRC12, DRC3, DRC9, DSE, DUSP1, DUSP28, DZIP3, EBF4, EFCAB11, EFCAB12, EFCAB6, EHHADH, ELAPOR2, ENG, ENKUR, ENTPD5, ERBB3, ESRP1, ETFBKMT, F5, F7, FAIM2, FAM135A,
FAM185A, FAM209A, FAM209B, FAM227B, FAM81A, FAR2, FAXDC2, FBF1, FBXO32, FETUB, FLOT1, FMO4, FMO5, FPGT-TNNI3K, FRAT1, FSTL4, FUZ, FXYD4, FZD8, FZD9, GABPB2, GABRE, GALNTL6, GALT, GANC,
GAS7, GBA1, GBGT1, GCC2, GCNT1, GEMIN8, GGACT, GINS4, GJB1, GKAP1, GLB1L, GLP2R, GLUD1, GLUD2, GOLPH3L, GPANK1, GPD1, GPR132, GPR137C, GPR75, GRAMD1C, GSTA1, GSTA2, GSTA3, GSTA5,
GTF2IRD2, GTF2IRD2B, GUCA1B, H3C13, H3C14, H3C15, H3C2, HAO1, HCST, HDAC6, HDDC3, HEMK1, HERC4, HGD, HIVEP2, HNMT, HSF2BP, HTATIP2, HTRA2, HTRA3, IFITM10, IFT140, IGFL2, IGFL3, IGFL4,
IGSF10, IL11, IL18R1, IL20RB, IL33, INO80B, IQCH, IQCK, ITGAX, ITGB3, ITGB8, ITIH2, JAK3, JCAD, KANSL1L, KCNJ16, KCNT2, KCTD19, KIAA0319L, KLHDC7A, KLHDC9, KLHL24, KLHL3, KLRC2, KLRC4,
KRIT1, KRT20, LACTB2, LBX2, LCA5L, LCAT, LDHD, LEAP2, LENG9, LGALS9, LGALS9B, LGALS9C, LGSN, LHPP, LINGO2, LMAN2L, LPXN, LRRC23, LRRC27, LRRC46, LRRC73, LTB4R, LTB4R2, MACF1, MACROD2,
MAGEA1, MAGEA10, MAGEA11, MAGEA12, MAGEA2, MAGEA2B, MAGEA3, MAGEA4, MAGEA6, MAGEA8, MAGEA9, MAGEA9B, MAGEB6, MAGEB6B, MAGIX, MAMSTR, MAOA, MAP10, MAP3K7CL, MARK1, MBOAT4, MCTS2, METAP1D, METTL25B, MIPOL1,
MLXIPL, MMACHC, MMP24, MOCS3, MPI, MPP7, MROH6, MROH8, MSH5, MST1R, MTRES1, MTRF1, MYCL, MYCLP1, MYL9, MYO7B, MYOM3, MYPN, NAALADL2, NABP1, NAPSA, NBEA, NDUFAF3, NECAB2, NEDD9,
NEK11, NHERF4, NHLRC1, NIPAL1, NIPAL3, NIPSNAP1, NIT1, NMNAT1, NOX1, NPAS1, NPNT, NPTX1, NPY5R, NREP, NT5DC1, NT5E, NUDT7, ODAD4, OGDH, OLFML2A, OLR1, OMA1, ORAI3, ORC3, ORMDL2,
OXTR, PAFAH2, PALMD, PAN2, PAQR6, PAQR9, PARM1, PAX8, PBXIP1, PCLO, PCOLCE, PDE10A, PDE1C, PDE6G, PEX11G, PFN4, PHLDB2, PHOSPHO2, PHYKPL, PIGM, PIGP, PIGV, PIH1D2, PIK3IP1, PILRB,
PJVK, PKD1L2, PLA2G4C, PLAC8, PLAT, PLEKHA4, PLEKHG2, PLGRKT, PLPP6, PLPPR1, PLXNC1, PMS1, POLD4, POLN, PON1, POU2AF3, POU6F1, PPARA, PPARGC1A, PPIL6, PPP1R10, PPP1R14D, PRICKLE3, PRKG2, PRR29,
PSG1, PSG3, PSG4, PSG6, PSG7, PSG8, PSG9, PTGES3L, PTPRCAP, PTPRD, PTPRH, PTPRN2, PTX3, PYCARD, PYROXD2, RAB36, RAB3B, RABL2A, RABL2B, RAPGEFL1, RASSF4, RASSF9, RBKS, REC8, RFTN1,
RHOBTB3, RIBC1, RILPL1, RNF19A, RNF207, RNF32, RPAP1, RPGRIP1L, RPRD1A, RRM2, RSKR, RSPH9, RXYLT1, S100A14, SACK1E, SAMD11, SAMD15, SARM1, SCEL, SCLY, SEC16B, SEC31B, SEMA3D, SEMA4G, SFR1,
SFXN2, SGSM1, SH2D1B, SIRT4, SIRT5, SKIDA1, SLA2, SLC14A1, SLC16A13, SLC16A4, SLC17A4, SLC22A3, SLC25A35, SLC26A9, SLC27A3, SLC39A11, SLC45A1, SLC45A4, SLC4A5, SLC6A16, SLC6A20, SLC7A2, SLC9B2, SLCO2B1, SMOC1,
SNAP25, SNAP91, SNCA, SNORC, SOHLH2, SPA17, SPACDR, SPATA17, SPOCD1, SPOCK3, SPTB, SPTLC3, SRR, ST6GAL1, ST6GAL2, ST6GALNAC3, STAG3, STARD13, STAT6, STK38, STX1B, SUSD5, SYNPO, SYTL5, SZT2,
TAF12, TAS2R14, TAT, TBC1D8B, TBCK, TBXAS1, TCAF2, TCAF2C, TCIM, TDO2, TDRKH, TERF2, TESMIN, THBS3, THTPA, TICAM2, TIGD2, TIMD4, TINAGL1, TLCD1, TLCD2, TLE2, TLR4, TM4SF19, TM4SF20,
TM4SF4, TMCO6, TMEM139, TMEM150B, TMEM234, TMEM256, TMEM38A, TMEM63C, TMEM92, TMPRSS2, TNFRSF10A, TNFRSF10B, TNFRSF10C, TNFRSF10D, TNNI3K, TNS1, TRAF1, TRIM2, TRIM45, TRIM67, TRNAU1AP, TRNP1, TRPM4, TRPT1, TRPV1,
TSACC, TSPAN10, TTLL6, TVP23B, TVP23C, TVP23C-CDRT4, UBA7, UCP2, UFSP1, ULBP1, ULBP2, ULBP3, UQCC1, VAV1, VMAC, VMO1, VSX1, VTCN1, WASHC3, WBP1, WDR31, WDR5B, WDR73, WNK4, YBX2,
YPEL3, ZC2HC1C, ZC3H10, ZCWPW1, ZCWPW2, ZG16B, ZHX2, ZKSCAN1, ZNF189, ZNF251, ZNF385C, ZNF397, ZNF469, ZNF585A, ZNF585B, ZNF880, ZP3, ZSCAN12, ZSWIM4
